Gene set: MP_ABSENT_THIRD_PHARYNGEAL_ARCH
Species: Mus musculus
Database: MSigDB 2026.2.Mm, Mammalian Phenotype Ontology
Description: absence of the structure of the third arch which contributes to the development of the hyoid bone, stylopharyngeus muscle, inferior parathyroid gland, and thymus
Exact source: MP:0010642

Members (8):
Aldh1a2, Hif1a, Kdr, Med12, Prdm1, Ptch1, Rdh10, Tbx1
